GDP-Man:Man(1)GlcNAc(2)-PP-Dol alpha-1,3-mannosyltransferase activity
Xenopus tropicalis, Gene Ontology annotations

Catalysis of the reaction: a beta-D-Man-(1->4)-beta-D-GlcNAc-(1->4)-alpha-D-GlcNAc-diphospho-di-trans,poly-cis-dolichol + GDP-alpha-D-mannose = an alpha-D-Man-(1->3)-beta-D-Man-(1->4)-beta-D-GlcNAc-(1->4)-alpha-D-GlcNAc-diphospho-di-trans,poly-cis-dolichol + GDP + H+.

Identifier: GO:0004378
Synonyms: GDP-D-mannose:D-Man-beta-(1->4)-D-GlcNAc-beta-(1->4)-D-GlcNAc-diphosphodolichol 3-alpha-mannosyltransferase activity
Parent terms: is a alpha-1,3-mannosyltransferase activity; is a GlcNAc(2)-PP-Dol mannosyltransferase activity
Aspect: molecular function
Evidence codes: IEA electronic annotation

Genes annotated directly (1):
- alg2 (ALG2, alpha-1,3/1,6-mannosyltransferase): enables, IEA
